Set: UROGENITAL SYSTEM
Species: Homo sapiens
Database: Enrichr library TISSUES Experimental 2025
Set type: genes or proteins expressed in a tissue or cell type
Resource: https://tissues.jensenlab.org/Search

Genes (1446):
RPS13, ALDH2, IDI1, DGKI, GYS1, USP21, PCID2, FFAR3, GANAB, SMARCA2, SEC11A, TRAP1, CARMIL1, OR6T1, TRIB2, LGR4, COMT, MED13L, STAM, FAHD1, NADK2, CYP51A1, CCL25, DNAJC13, CYB5R2,
PSME3, OR4K1, DNM2, RPL12, RTF1, NDUFA10, FFAR4, MTA2, CLASP2, SPTSSA, IRX6, GSPT1, QARS1, KIFBP, PMAIP1, GPR139, DIS3, NIPSNAP2, EPB41L1, BBOX1, ATM, ADAT3, H2AC12, CCKBR, DNAJC2,
CCL3, TGM4, FAM220A, AK3, KLK4, NARS1, SCGB2B2, MC5R, KRT36, PTH2R, ZIC1, OAT, LCE3E, CRYGN, MARCKS, GCC2, KRT79, API5, NUP214, CXCL9, RPN2, LGALS14, FNDC4, TNFSF18, MICB,
KRT12, ASTL, RRM1, PGK2, ZMYM2, STX18, SART3, UMAD1, C4A, LKAAEAR1, HNRNPCL1, GOLGA2, IL36A, GOLGA8F, ST18, KCNK16, DLL3, CRNN, SULT1A4, BCAS2, MMS19, AZIN1, PTGER3, LCE5A, IQGAP1,
ZSWIM7, NPM1, IL25, CCAR2, RAB2A, GJD4, KIAA2012, HLTF, CACNA1F, CPXM2, GPATCH2L, RPS12, BHLHA9, MRGPRD, LDHAL6B, GJB2, DNAJB11, HSPA5, HDGFL3, TOP2B, IMPDH2, SPAG11A, THSD7B, TUFM, OCRL,
PROK1, CCDC42, SMC3, PTCH1, NEU2, PNRC2, SERPINB3, BHMT, HSPB6, ALDOB, SIAE, ANXA1, EXOSC10, PI3, IL2RB, EXOC1, WTIP, TWIST1, HSPA1B, MKKS, HMGB1, GDF5, ZNF638, GLYATL3, RAB25,
SLC52A1, HRH4, H1-3, COL6A2, PIK3C3, CCPG1, VNN2, GNAI1, SNX4, TKTL2, SHTN1, NSUN2, FHL5, NME2, SMIM10, ACBD3, RTP2, MCIDAS, TMPRSS11B, DLGAP5, GOLGA8G, JHY, TAS2R1, FABP3, NKAIN3,
KLRC4, CREBRF, RGPD2, ASMT, LOC100288966, PCDH18, APOA1, DYNLL2, GPR152, IQCB1, NPIPA9, THYN1, BPIFB6, PCOLCE, TMEM167A, NFE2L1, BRIX1, ENAH, CALHM3, RNF148, RBM22, LANCL3, USP8, MEGF10, NCOA5,
MS4A14, H3-5, STT3B, EIF2S3, PIGS, SESTD1, RTP3, SEM1, SNX18, PITX1, KLF11, ALDH1A2, CCDC47, SFXN1, ZC3H18, S100A7A, CYB5A, DNAJA2, DNAJC11, GPR12, GPR62, ALCAM, RANBP3, PAX4, CCDC93,
MRO, AP2A2, IPO11, SYNCRIP, TSR3, POU3F3, RPS16, ATAD2, RNF40, CABP5, TGIF1, OR4C5, MINK1, CCL20, ENO1, AASS, WDR35, CHD1L, HIP1, IFNA13, KIFAP3, HUS1B, FAXDC2, SPDL1, EXOC7,
KCNA10, U2SURP, CFAP70, ARL4A, EIF2S3B, PTPN1, RBM34, ERP29, GRK7, ATL3, OTOR, TSHZ1, XRN2, PRR9, SFXN2, HMX2, CELA3B, ZBED2, IGSF22, PROKR1, KRT2, TRIR, CCDC112, AGMAT, UBFD1,
S100A5, G0S2, ECHS1, PPP1R8, ZBED5, USP44, ALDH6A1, PTGFRN, GJA1, LEMD3, OR56B1, CHST15, TLR9, C4B, LZTFL1, NHLH1, SEMG1, LINGO4, SP7, KRT27, KPNA2, LTBP1, HSDL2, PLGLB2, FOXD2,
AIRE, TXLNA, KRT6C, AOC1, KRT38, EIF4A3, TMEM235, CD300LD, RNF20, DEAF1, PRKACG, TEX14, SHCBP1L, ASB5, ZDHHC9, PBK, NAA80, EIF4A2, CUL4A, PKDCC, LMOD1, KRT1, CERT1, MSGN1, HBA2,
ARID4B, HTR1F, FABP5, H4C7, FXR1, UBALD2, IFNA5, KCNG2, ACSS2, SBK2, GPR88, KCNQ3, POGZ, LASP1, ACOT9, PCNT, IL13RA1, IDS, GFRAL, CYP11A1, PDXDC1, DNAJC7, UQCRC1, LCE4A, HNRNPH2,
SERPINB2, PRR13, CANX, KRTAP21-3, ANO6, FAM169A, FGD2, GUCA1B, IFNB1, VRK1, FGF17, NUDC, KRT37, IRF2BP2, SF3A2, ALDH5A1, DSTN, OR2AK2, STMN1, MTMR2, AFG3L2, ERVW-1, KPNA1, DHX38, WASHC4,
GRXCR1, DCTN1, MYF5, GPR149, MB, IFT122, HMHB1, TSSK6, MMP12, PDE6A, ARHGAP26, HNRNPLL, DSG4, AP1M2, PRKAR2B, NFS1, RFWD3, MMP26, ZFP36, QKI, KIF2A, SPARCL1, CCIN, TOR1AIP1, COX6B2,
POSTN, ASB10, MS4A6E, IFNA10, RFPL2, OR51F2, PABPC3, TP53I3, EIF4G3, RANBP1, ALDH9A1, SKIC3, ARMC9, IQCK, IER2, SPIC, CPE, PDS5B, RPS4X, IFNA14, CTRB2, SEC63, PLAAT5, TMEM184B, UCN,
RPS5, EPS15L1, RBM46, CCKAR, TP53TG3F, MTMR10, ZNF280A, OR2M4, LARP4B, CMTM2, WEE2, S100A8, TMEM114, GPR50, TPI1, KRT84, TIPARP, ERLIN1, SMG1, DDX4, GSTA1, PRLH, GFPT1, OR11H4, MUC5B,
CNOT10, TMEM174, PLRG1, GPR3, KRT74, PCSK4, COPS4, CSTF2T, SKOR1, OAZ1, SLC60A1, QRFP, TMC6, PHF13, CEACAM18, OTOP3, CEBPZ, STAU1, CCDC6, PCDHA6, SMARCA4, RFPL4AL1, TMEM258, DUSP2, EPGN,
DIRAS2, PARP3, BCAP29, ERLEC1, PLVAP, TBX5, GSTO1, RETNLB, CIRBP, ATP5F1A, TRAPPC5, RNASEK, FADS6, IL17RB, CRX, FXYD1, HBD, ADAMTS20, FERMT3, IFNA4, COBLL1, HTR4, GRINA, NXPH1, RGPD5,
TDRKH, SGCA, PDCD5, SYS1, HBZ, TBX10, GRHL3, PEAK3, EIF3L, VENTX, CNDP2, MBTD1, TREML4, NFIX, HSP90AB1, MARCHF10, HOXB13, TNFRSF1A, ADCY4, RNF214, MYH11, FHL2, SERF1B, PSMD11, ACSS1,
LAPTM4B, DIAPH1, SAMD15, SLC3A2, CAB39, SERPINH1, MOK, LRRC53, ELL2, UTS2, PLPP2, GATM, MDC1, ATP5PD, HSPA1L, PLK2, AGBL5, RPL10A, ACSS3, RPL18, PSPC1, JKAMP, MYADML2, TRIO, OR10X1,
DES, FHAD1, TRIB1, DAB2, WNT2, ZNF804A, SCN7A, ARFGEF2, ASPH, SRPK1, CCL13, ZMAT4, SLAIN1, MITD1, CA2, NUB1, EIF3CL, CACNG7, PCM1, LY6E, BEX3, CIB3, LMAN1, PRAC1, NMS,
CHI3L2, TRA2A, DEK, HSPA4L, RESP18, ZFR, OR9K2, FOXI1, CEP70, IFT81, CELA3A, LMO7, RPL23A, NDUFB9, CACNG5, H2AP, PROX2, CYFIP2, USP11, RTL4, PCNX1, HLA-B, TBCEL, CHRNA2, OR4X2,
GTF3A, POU2AF1, PPIB, ZNF140, RPS7, ACO1, CHIA, ATXN2, ARHGAP5, RSL1D1, STK31, CCDC188, DNAJA4, RLN3, PADI3, FMO1, IFRD2, RBM4B, MGAT4D, NCOA4, APOA5, BGN, PRR33, PPP2CB, OARD1,
FGF5, TMEM150C, UIMC1, WDR47, PPARGC1A, FKBP2, PRDM12, ATP13A5, ATOH7, HNRNPA1, RSRC2, FERMT2, UBXN7, TENM4, OR6C6, TMPRSS7, CST9, ABHD16A, BCLAF1, CLSTN3, KIF3A, FAF2, PTF1A, PDCD7, FBN3,
JOSD1, AADACL4, OR8K1, NSD1, MPRIP, DAZAP2, CYS1, MARCHF8, DCAF6, LGI3, RECQL, NOTO, PNLIPRP3, MYOD1, SOCS5, DNTTIP2, PGRMC1, NUMB, PPP3CB, DDX39B, RALY, STRN3, HMGCR, RNASE4, ESD,
NIPSNAP1, THUMPD1, PRKAR1A, APOE, UQCRFS1, ZACN, EFNA2, PNN, SCRG1, CLOCK, TTC28, LANCL1, NUP58, TMEM116, TAAR1, BPNT2, PKM, FKBP5, SPTBN2, PAPPA, FECH, SRSF9, SERPINB10, WDR5, OTOS,
MTOR, WDR48, SLC52A2, SERPINB5, CTNNAL1, RPL14, NDUFS2, SCAND1, LRRC55, NOXO1, RNF17, TLX3, TMEM106A, CD27, PTCD3, FIP1L1, TIA1, ARID1B, EIF3F, PPIAL4A, GALR2, RB1CC1, NELFA, HTATSF1, YBX2,
OR10V1, KCNK3, ABCB1, OR4C3, IGSF10, KRT28, GLRA1, WWP2, GJD2, OAZ3, COL1A1, HAS3, ATP23, ACTL6A, SMARCD2, IFIT1B, TAF13, CEP250, IFI6, SUCLG1, KRT35, NKAIN2, RPL27, OR6K3, TMEM244,
PDPR, DEFB118, EEF2, TTC21A, KCTD20, PRPF40A, CA7, CDC42SE1, SIGLEC6, HSD11B2, PPIAL4G, SPTLC1, H1-6, VSX2, FAH, YKT6, EIF3A, NPEPPS, FAM114A1, FTSJ3, LCTL, SOD1, OR1A1, SLC35G5, KHDC3L,
GALM, CLMN, NPSR1, ZNF165, PROKR2, RPS9, SPART, SAFB, OXT, COX4I1, PHF7, ABCG5, PLK3, PCSK9, TOP2A, SAMHD1, RPL19, LYAR, HSD17B6, SEPTIN10, APPBP2, SLC13A1, GRPEL1, WDR62, NECTIN3,
OR51G1, RBM5, ZMYND12, DYNC2H1, ATP1B1, PBLD, IFNA8, KIF5C, HDGFL2, SVIL, HDGF, FCAMR, PATE2, CLEC4D, FAM120AOS, KNL1, H2BW1, NELFCD, HNRNPA1L2, NODAL, TTC12, SPDYC, MLXIP, TANC2, SERPINA5,
GLRX3, OR6B1, OLFM4, LRP2, GIT2, PDZK1, ZNF837, STAT6, DDAH1, AK4, OR10G3, DARS2, BTBD10, ATAD1, PET100, SGPL1, SLC35A4, OXSR1, KLHL20, PAPOLA, KLC4, IFNA2, RSF1, DGCR8, GZMM,
OR2K2, RPS15A, STAT1, TMT1A, PRR23C, NUCB2, SEC23A, TDRD6, AKAP11, KLF3, KIAA1210, SYNPO2, RPL5, MFNG, NUP205, SLC25A24, PRKAA1, XPNPEP2, PABPC1, HSD17B10, ZCCHC14, TMEM252, OR56B4, DNAJC10, IRF1,
INPP5J, ARSH, SPECC1L, GPR83, SH2D1B, CDC73, LHX5, HS3ST1, SPTSSB, NFXL1, ENG, AKAP8L, SGO2, ZNF559, PKP1, USP39, MTCH1, PSMB11, PRP4K, CATSPERE, HOXA13, RUFY1, EDARADD, OTOP1, IL2,
LHFPL1, SMR3B, OR1S2, CDC42BPB, LYPD2, FTL, CUL5, MEP1A, CXCL6, GLRA3, CBX1, SLC6A7, CROCC2, FGF3, GID8, YBX1, ASH2L, STATH, OR51M1, IFNE, SEC24B, LENEP, AQR, VAT1, OR8S1,
CMAS, AZGP1, RFPL4A, NPIPA8, OR4D5, ZNF280B, CASP14, PTBP3, AKR7A3, FCHSD1, TBC1D13, NAGA, ANPEP, ABHD8, TARDBP, NUMA1, NAP1L4, CLPS, SF3A3, VSTM4, UCHL1, SMCHD1, DRD1, KPNB1, RTCA,
MDM2, ALMS1, MORN5, AKAIN1, FGF19, MORC3, NNT, YTHDC2, PAF1, KRT75, OTOL1, PSME4, MS4A10, RFPL1, PAPOLB, RPS19, KNTC1, KAT2B, EDF1, ALYREF, SLC19A1, FOXD3, GFM1, SLC25A3, TMF1,
BHMT2, TCEAL9, P4HB, FAM13B, GSR, PIWIL2, RBM44, PRAME, PEBP1, ZNF436, ILF2, TPH2, THRAP3, UBXN4, NDRG1, PDGFRA, DBT, SLC3A1, ACAD9, IL12A, HYAL3, DPPA3, ACRBP, NID2, THOC3,
RBM12, KRT18, LRPPRC, KRTAP22-2, CRHR2, RPSA, PPP1R15B, BUB1, UBA7, LRRTM1, ETS2, PGLYRP4, CYP27C1, OLFML1, VCF2, SUOX, CDH22, PITX2, SNX2, WAPL, ABCG8, RBMX, OTUD4, DPYSL3, WNT8B,
TMC3, UBA3, OGDHL, EPHX1, CPSF6, TRAPPC8, TPM2, GOLGA4, KRT26, LEUTX, FOXB1, GOLIM4, RIPPLY2, ATP5ME, PLEK, PRR7, LAMA2, UBXN1, ST13, FBXO38, GPR31, SORT1, BPIFB3, ATRX, NUP155,
HSPD1, H2BC5, RIT2, CD69, CTSA, RAB18, NPFFR1, TACR3, EIF5B, PRDX1, KANK2, KLK10, SEPTIN8, NUDT21, EXOC5, STMN2, ACADSB, NAP1L3, S100Z, DNMT1, RPS18, OR10K1, PIK3R2, MDM4, HS3ST5,
DHX8, KCNG3, NR1D1, GART, ECPAS, KCNE5, MC4R, SPESP1, SMC6, ADAMDEC1, TTC9B, SAMD7, LHFPL5, CRYL1, SMC5, RTCB, MRPL46, RPL7, SHISA7, OR11H1, RPL13A, BTNL2, LUC7L2, CCR9, CNN1,
RALGPS2, CMBL, LRIT2, OR1Q1, SCGB2A1, TAS2R60, ITCH, ARHGAP40, AHCY, ACE2, C1QL2, NDUFA8, ARGFX, PBRM1, ERLIN2, ABAT, MIOS, ERMP1, RIC8A, DCXR, CYB5D1, CDC37, TRMT1L, KCNJ14, ATP6V0A1,
LRRC26, RNF222, KANSL3, DEFB1, MTMR6, IFT88, IFNA16, ANKRD34B, KRT3, KIF2C, VPS35, CUL3, NUP188, CPLX4, CKAP5, ACER1, PCYT2, GABRB1, LRTOMT, NCR2, NAA15, SORD, EIF4B, CAPNS1, OR13C3,
RAB34, ST6GALNAC6, RAB21, F7, RPL32, RGS2, HSPA1A, XKRX, TPP2, CS, CPSF3, TARS1, CHMP2A, UBR4, GPR45, GNA12, CABP2, DAPP1, KLF6, YPEL3, PRL, DENND4C, CIRSR, BPGM, PPEF2,
BASP1, SEC23IP, KDM3B, IAH1, ZMYM5, RETSAT, SLC16A4, PFN1, SYNM, SLC25A28, KCNJ15, DDX23, FAM181A, OR8U3, MPHOSPH8, PRKDC, TMED4, TAAR5, CRKL, DPYS, SH3PXD2B, OR10A7, MAGEF1, IFNA17, TGM5,
RPS3, TKTL1, IDH1, CALHM1, FOS, SEPTIN14, ARIH1, ACACB, MROH8, ARID2, CEP43, RBM25, SCAF8, APPL2, UPF2, CTRB1, IL36B, OR7C2, KLHL34, CSF2RB, ADAM29, DCAF1, CDH11, GPR21, TBL2,
LSM14B, LRRC17, ACO2, IDH3A, PLSCR5, URI1, KTN1, WASHC5, HNRNPK, RNF38, UTRN, NRP2, GABRE, HACD3, NIM1K, TOPBP1, WNT5B, RPS6KL1, FANCI, HARS1, IFNA21, RTN4, PRR23B, USO1, KRTAP23-1,
ASCL4, TNXB, TAS2R42, RPL6, JAZF1, PRR32, SAE1, HTN3, MAGEB5, OR1B1, DHCR24, DDC, ZNF544, HAPLN4, NELFE, HAGH, EBPL, SCARB2, SMIM20, PREB, NKX6-2, PAFAH1B1, KDM1A, ZNF80, AMACR,
ABHD14A-ACY1, AIFM1, PRRC2B, SLC39A5, PKP3, MDH2, HES3, HTRA3, DRD4, ANTXR1, CSE1L, SDR9C7, NPVF, SPDYE3, ZFC3H1, WDR90, EMC1, TTLL12, RPL11, VAPA, EIF4EBP3, ACBD5, IFNL3, TMBIM4, IFNA7,
GTPBP4, CD164, CFHR5, ITGA1, RPL35A, DDX20, DEFB106B, CFAP299, CIBAR1, DBN1, SLK, PRRC2A, OTX2, MMP1, OR10Q1, RNF168, ACCSL, DHCR7, MAT2B, HSPA8, BOD1, HSP90AA1, BRS3, CLPSL2, SNX9,
GLYR1, FSCN2, TRPM5, NIPBL, SYNE1, TCFL5, KDM4E, HEPN1, GOLGB1, NOP58, IFI16, VIM, CUL2, CABYR, SLURP1, NPIPA5, PRSS53, BMPR1A, CDK1, RPS3A, KNG1, NONO, KDR, CYB5R3, KDM6B,
EPSTI1, ATP5PB, RUVBL2, SIGLEC8, DNM1L, KRT71, RRN3, ZNF285, KLF4, TSACC, CNPY1, RASSF8, MSI2, KRTAP24-1, OVCH1, GNA13, LACTB2, OXR1, CLPX, SOSTDC1, SLC15A5, APOL5, CUL1, DCC, CORO1C,
TRIP10, SMPX, CCDC7, SNAPC3, LRP8, ACSL3, BAG5, IL1B, ARRDC4, TFG, MYH13, IMPA1, CGB1, FSD2, DMXL1, FLRT3, CREM, PTPN23, SH3BP1, PIM3, CRACR2B, NDUFV1, OPN4, OR10K2, GPR101,
NUP98, EHD2, PCBP1, TROAP, PTCHD4, MAP1S, TMEM52B, ZNF831, INSC, KRT6B, ATRAID, RPS14, GSTA2, PNPLA8, OR1S1, TEN1, SLC38A5, MRGPRE, H1-2, ATP5PO, CORO6, BTN1A1, IFNA6, PPWD1, OR2Z1,
ABI2, SLMAP, GOLGA6L2, NQO2, RHEX, CCDC180, KERA, ST8SIA2, FNDC3A, PCSK7, TOB2, CPLX3, XAF1, KRTAP21-1, CHD3, SIN3A, AP1G1, OR10S1, ZNF226, GHSR, ACY1
